# Clec7a

Organism: Mus musculus
Source: miEAA, miRTarBase mature

microRNAs (16):
mmu-miR-1188-5p mmu-miR-323-5p mmu-miR-329-3p mmu-miR-342-3p mmu-miR-362-3p mmu-miR-466d-5p mmu-miR-466h-5p mmu-miR-466i-3p mmu-miR-466i-5p mmu-miR-466j mmu-miR-466k mmu-miR-466l-5p mmu-miR-466m-5p mmu-miR-466n-5p mmu-miR-669m-5p mmu-miR-698-3p
